Organism: Homo sapiens
Source: ChEA3, Enrichr query co-occurrence library
Content: the 300 genes that most often appear with the factor in gene lists submitted for enrichment analysis

Co-occurring genes (297):
NR5A1, MAGEC2, RBFOX1, CFAP47, CDH19, UBA2, ZIC3, POU3F4, DDX53, AKR1B1, SLITRK2, SOX2, MAGEC1, CSMD1, EBF1, DMD, CT83, CPXCR1, PCDH11X, FMR1NB, MAGEA6, THRB, FOXA1, SERPINB8, HTR2C,
CDH18, VCX3A, LHX9, GRID2, DACH2, ISL1, EGR1, VCX, ALX4, PHOX2B, CDH11, ESX1, EPHA3, TP63, ESRRG, FOS, SOX4, TGIF1, TGIF2LY, NR0B1, CYP21A2, KLF4, PABPC5, MEF2C, TFAP2B,
SAGE1, NR5A2, FOXA2, BARHL2, NR2F2, TENM1, ZIC1, PCDH15, MYC, CNTNAP5, RGS18, MAF, ETS1, ACTRT1, FOXG1, KLF5, CELF4, CA10, PAX5, TBX3, TFEC, ZFHX3, TRPM2, SOX9, POU1F1,
RPA4, NCOA3, FSTL5, NFIB, TINAGL1, TECRL, GC, ESR1, OLIG3, ESRRB, SOX11, HIF1A, FOXD1, OTX2, MUC20, PTPRD, MITF, KLF8, KIF2B, KHDRBS3, CXCL8, ARHGAP42, SHOX, TFDP3, CT45A3,
EFNA2, GLI2, ARHGAP15, WT1, MEIS2, ETV6, SOX5, RORA, FLI1, ISL2, PRDM1, NRG3, RARB, CSMD3, DCC, TCF7L2, NR3C1, PAX1, INSM1, CXCL10, PPARG, TPTE, KLHL13, KCNH4, SOX3,
MYB, FOXI1, SP8, NRXN1, NAALADL2, ELF4, MUC15, CEBPB, MECOM, OLFM3, S100G, CDX2, USP9X, MAGEA4, MAGEA10, PITRM1, PMEL, AHR, BARX1, ID4, PDZRN4, TBX1, TP53, UGT2B4, GATA3,
NR4A2, LHX8, DMRTA2, CTNNA2, FOXP1, ANKRD7, CPEB1, NR3C2, IL1RAPL1, DCAF12L1, GPR101, FOXO3, MEIS1, BCL11A, OTX1, ETV4, MEOX2, ETV1, OSER1, GLI3, FOXQ1, EPHA6, ROBO1, MAGEA12, VCX3B,
DHX15, EYA1, PROX1, PTPRT, CDH4, PDE4DIP, MELTF, POU3F2, GSX2, SLC6A2, CDH8, IRX5, AFF2, KLHL4, MID1, MAGEB16, GRIK5, TBX4, NRXN3, KCNMA1, SYT10, VDR, HOXC13, PRDM9, FAM133A,
ANKRD30A, CSAG1, KLF12, MEF2D, DPP10, POU3F3, LRP1B, MYO3B, HNF4A, PEX5L, SGCZ, HYDIN, IRS4, CNKSR2, PRKX, MAGEB2, AMOT, PTPRR, MEOX1, FOXF2, GSDMC, MAFF, GATD3, RUNX2, TFE3,
NLGN4X, DPRX, TCEAL2, HOXD10, CPNE1, SEMA3D, DPP6, DMTF1, HMX1, COX7B2, NOBOX, ATOH1, IRF8, BCOR, FGF13, GABRA3, DPYSL2, HMGA2, EGR2, IRF4, CDH10, HMGA1, DMRT1, DMRT2, TLX1,
MAGEA11, PAGE1, DCAF8L1, ZBTB18, PLA2G4A, POU2F1, DLX2, MGAM, HNF4G, NR4A3, ADGRL3, MSX1, HNF1A, GATA2, FGFR1, CD200R1, SH2D1A, LUZP4, MAGEA1, MYT1L, KCNH5, PRL, PITX1, GPC6, SLITRK1,
CDH12, ERG, ABCB1, SMAD4, MBL2, TFAP2A, OTOGL, STAT3, ADGRB3, DDR2, PKHD1, DUSP29, HHAT, ATF3, LMX1B, PAX8, CREB3L1, NFKB1, ELAVL2, DMRTA1, KLF15, MYOD1

Transcription factor: TGIF2LX (TGFB induced factor homeobox 2 like X-linked)
